Organism: Homo sapiens
Source: Enrichr library Rare Diseases GeneRIF Gene Lists
Set type: genes associated with a disease
Resource: https://www.ncbi.nlm.nih.gov/gene/about-generif

Genes (40):
- SLC24A5 (solute carrier family 24 member 5)
- TFF1 (trefoil factor 1)
- UNC13D (unc-13 homolog D)
- ABCA1 (ATP binding cassette subfamily A member 1)
- TYR (tyrosinase)
- SAA1 (serum amyloid A1)
- DTNB (dystrobrevin beta)
- F2RL3 (F2R like thrombin or trypsin receptor 3)
- LGALS3 (galectin 3)
- TYRP1 (tyrosinase related protein 1)
- MAP1LC3B (microtubule associated protein 1 light chain 3 beta)
- BLOC1S2 (biogenesis of lysosomal organelles complex 1 subunit 2)
- BLOC1S3 (biogenesis of lysosomal organelles complex 1 subunit 3)
- AP3B1 (adaptor related protein complex 3 subunit beta 1)
- HPS4 (HPS4 biogenesis of lysosomal organelles complex 3 subunit 2)
- AP3M1 (adaptor related protein complex 3 subunit mu 1)
- SLC45A2 (solute carrier family 45 member 2)
- HPS3 (HPS3 biogenesis of lysosomal organelles complex 2 subunit 1)
- INHBA (inhibin subunit beta A)
- CD1B (CD1b molecule)
- DTNBP1 (dystrobrevin binding protein 1)
- RAB38 (RAB38, member RAS oncogene family)
- CHI3L1 (chitinase 3 like 1)
- RAB27A (RAB27A, member RAS oncogene family)
- VPS33A (VPS33A core subunit of CORVET and HOPS complexes)
- HPS5 (HPS5 biogenesis of lysosomal organelles complex 2 subunit 2)
- HPS6 (HPS6 biogenesis of lysosomal organelles complex 2 subunit 3)
- RAB9A (RAB9A, member RAS oncogene family)
- BLOC1S1 (biogenesis of lysosomal organelles complex 1 subunit 1)
- AP3B2 (adaptor related protein complex 3 subunit beta 2)
- RAB32 (RAB32, member RAS oncogene family)
- HPS1 (HPS1 biogenesis of lysosomal organelles complex 3 subunit 1)
- RUNX1 (RUNX family transcription factor 1)
- OCA2 (OCA2 melanosomal transmembrane protein)
- G6PC3 (glucose-6-phosphatase catalytic subunit 3)
- BLOC1S6 (biogenesis of lysosomal organelles complex 1 subunit 6)
- ABCC4 (ATP binding cassette subfamily C member 4 (PEL blood group))
- DCTN1 (dynactin subunit 1)
- PI4K2A (phosphatidylinositol 4-kinase type 2 alpha)
- KXD1 (KxDL motif containing 1)

Set: Hermansky-Pudlak syndrome
